short stature, hearing loss, retinitis pigmentosa, and distinctive facies
Caenorhabditis elegans, Alliance of Genome Resources disease annotations

A syndrome that is characterized by short stature, brachydactyly, dysmorphic facial features, hearing loss, and visual impairment and that has material basis in homozygous or compound heterozygous mutation in the EXOSC2 gene on chromosome 9q34.

Identifier: DOID:0081175
Synonyms: EXOSC2-related condition; RETINITIS PIGMENTOSA-HEARING LOSS-PREMATURE AGING-SHORT STATURE-FACIAL DYSMORPHISM SYNDROME; SHRF
Parent terms: is a autosomal recessive disease; is a retinitis pigmentosa; is a syndrome; is a Facies; is a Hearing Loss; is a Dwarfism
Evidence codes: IEA electronic annotation

Associated genes (1):
- exos-2 (Exosome complex component RRP4 homolog): implicated via orthology, IEA based on EXOSC2 (Hsa), RRP4 (Sce), Rrp4 (Dme)
